# MAP4K3

Organism: Homo sapiens
Source: miEAA, miRTarBase mature

microRNAs (3):
- hsa-let-7c-5p
- hsa-miR-199a-5p
- hsa-miR-26b-5p
